Organism: Homo sapiens
Source: Probes & Drugs

Targets (8):
- SLC6A2 (solute carrier family 6 member 2): inhibitor, releasing agent; biochemical pActivity 5.24; drug target
- TAAR1 (trace amine associated receptor 1): cellular pActivity 5.26
- SLC6A4 (solute carrier family 6 member 4): inhibitor
- NPY (neuropeptide Y): inhibitor
- MAOB (monoamine oxidase B): antagonist
- ADRA1A (adrenoceptor alpha 1A): biochemical pActivity 5.24
- MAOA (monoamine oxidase A): antagonist
- SLC6A3 (solute carrier family 6 member 3): inhibitor; biochemical pActivity 5.8

Compound: PHENTERMINE
